Organism: Homo sapiens
Source: miEAA, GO Annotations indirect mature

microRNAs (189):
hsa-let-7b-5p, hsa-let-7c-5p, hsa-let-7e-5p, hsa-miR-1-3p, hsa-miR-1-5p, hsa-miR-101-3p, hsa-miR-1206, hsa-miR-124-3p, hsa-miR-1250-3p, hsa-miR-125a-3p, hsa-miR-126-3p, hsa-miR-127-3p, hsa-miR-1273h-3p, hsa-miR-128-3p, hsa-miR-1298-5p, hsa-miR-1305, hsa-miR-130a-3p, hsa-miR-130b-3p, hsa-miR-130b-5p, hsa-miR-132-3p, hsa-miR-1322, hsa-miR-133b, hsa-miR-137-3p, hsa-miR-138-5p, hsa-miR-141-3p,
hsa-miR-142-5p, hsa-miR-148b-3p, hsa-miR-153-5p, hsa-miR-154-3p, hsa-miR-155-3p, hsa-miR-155-5p, hsa-miR-15a-5p, hsa-miR-15b-5p, hsa-miR-16-2-3p, hsa-miR-16-5p, hsa-miR-181a-5p, hsa-miR-181b-5p, hsa-miR-181c-5p, hsa-miR-182-5p, hsa-miR-18a-3p, hsa-miR-1908-5p, hsa-miR-192-5p, hsa-miR-193b-3p, hsa-miR-195-3p, hsa-miR-195-5p, hsa-miR-199a-3p, hsa-miR-199a-5p, hsa-miR-199b-5p, hsa-miR-19a-3p, hsa-miR-19b-3p,
hsa-miR-200a-3p, hsa-miR-200c-3p, hsa-miR-203a-3p, hsa-miR-204-5p, hsa-miR-214-3p, hsa-miR-215-5p, hsa-miR-216a-5p, hsa-miR-217-5p, hsa-miR-218-5p, hsa-miR-22-3p, hsa-miR-221-3p, hsa-miR-23a-3p, hsa-miR-23b-3p, hsa-miR-24-3p, hsa-miR-2467-5p, hsa-miR-26a-5p, hsa-miR-26b-3p, hsa-miR-26b-5p, hsa-miR-27a-3p, hsa-miR-297, hsa-miR-299-3p, hsa-miR-29b-3p, hsa-miR-29c-3p, hsa-miR-301a-3p, hsa-miR-301b-3p,
hsa-miR-302c-5p, hsa-miR-30a-3p, hsa-miR-30a-5p, hsa-miR-30e-5p, hsa-miR-3124-3p, hsa-miR-3133, hsa-miR-3149, hsa-miR-3166, hsa-miR-3188, hsa-miR-3190-3p, hsa-miR-320a-3p, hsa-miR-320c, hsa-miR-320e, hsa-miR-324-5p, hsa-miR-331-3p, hsa-miR-33a-5p, hsa-miR-34a-3p, hsa-miR-34a-5p, hsa-miR-3609, hsa-miR-3613-5p, hsa-miR-3658, hsa-miR-3664-3p, hsa-miR-3666, hsa-miR-3667-3p, hsa-miR-3678-3p,
hsa-miR-3690, hsa-miR-3692-3p, hsa-miR-373-3p, hsa-miR-382-3p, hsa-miR-3975, hsa-miR-412-3p, hsa-miR-424-5p, hsa-miR-4295, hsa-miR-4316, hsa-miR-432-5p, hsa-miR-4474-5p, hsa-miR-4476, hsa-miR-4491, hsa-miR-449a, hsa-miR-449b-5p, hsa-miR-4511, hsa-miR-451b, hsa-miR-454-3p, hsa-miR-4635, hsa-miR-4638-3p, hsa-miR-4643, hsa-miR-4657, hsa-miR-4698, hsa-miR-4719, hsa-miR-4720-3p,
hsa-miR-4729, hsa-miR-4761-5p, hsa-miR-4763-5p, hsa-miR-4771, hsa-miR-4781-3p, hsa-miR-4804-3p, hsa-miR-485-5p, hsa-miR-487a-3p, hsa-miR-494-3p, hsa-miR-495-5p, hsa-miR-497-5p, hsa-miR-500a-5p, hsa-miR-510-3p, hsa-miR-5193, hsa-miR-5196-3p, hsa-miR-519a-3p, hsa-miR-519b-3p, hsa-miR-519c-3p, hsa-miR-520c-3p, hsa-miR-520d-5p, hsa-miR-524-5p, hsa-miR-526b-5p, hsa-miR-543, hsa-miR-544a, hsa-miR-548ah-5p,
hsa-miR-548at-5p, hsa-miR-548az-5p, hsa-miR-548e-5p, hsa-miR-548t-5p, hsa-miR-5582-5p, hsa-miR-561-3p, hsa-miR-567, hsa-miR-5696, hsa-miR-578, hsa-miR-579-3p, hsa-miR-582-5p, hsa-miR-605-3p, hsa-miR-607, hsa-miR-615-3p, hsa-miR-625-3p, hsa-miR-652-3p, hsa-miR-660-3p, hsa-miR-664b-3p, hsa-miR-6734-3p, hsa-miR-675-3p, hsa-miR-6833-5p, hsa-miR-6838-5p, hsa-miR-6853-3p, hsa-miR-6876-5p, hsa-miR-6881-3p,
hsa-miR-6884-5p, hsa-miR-6894-3p, hsa-miR-7154-5p, hsa-miR-7844-5p, hsa-miR-8060, hsa-miR-8063, hsa-miR-8485, hsa-miR-873-5p, hsa-miR-877-3p, hsa-miR-9-5p, hsa-miR-92a-3p, hsa-miR-93-5p, hsa-miR-96-5p, hsa-miR-98-5p

microRNA set: fatty acid homeostasis (GO:0055089)
